Relations of Homo sapiens ZNF624 in curated interaction databases, through Pathway Commons

ZNF624 interacts with ADARB1 (BioGRID) [PMID 33961781]; ANOS1 (BioGRID) [PMID 33961781]; BICD2 (IntAct/BioGRID) [PMID 32296183]; CBX6 (BioGRID) [PMID 33961781]; CCDC137 (BioGRID) [PMID 33961781]; CFAP298 (IntAct) [PMID 35914814]; CUL3 (BioGRID) [PMID 35563538]; CUL9 (BioGRID) [PMID 33961781]; DGCR8 (BioGRID) [PMID 33961781]; EDAR (BioGRID) [PMID 33961781]; FGF13 (BioGRID) [PMID 33961781]; GNL3 (BioGRID) [PMID 33961781]; GOLGA6L9 (IntAct/BioGRID) [PMID 32296183]; GPATCH4 (IntAct/BioGRID) [PMID 28514442, 33961781]; KRTAP12-2 (IntAct/BioGRID) [PMID 32296183]; LTBP2 (BioGRID) [PMID 33961781]; MTUS2 (IntAct/BioGRID) [PMID 25416956, 25910212, 32296183]; NDEL1 (IntAct) [PMID 31413325]; NOP2 (BioGRID) [PMID 33961781]; NOTCH2 (BioGRID) [PMID 33961781]; NPM3 (BioGRID) [PMID 33961781]; OASL (BioGRID) [PMID 33961781]; PALM (IntAct/BioGRID) [PMID 30021884]; PICK1 (IntAct/BioGRID) [PMID 32296183]; RPL15 (BioGRID) [PMID 33961781].
ZNF624 interacts with RPL19 (BioGRID) [PMID 33961781]; RPL28 (BioGRID) [PMID 33961781]; RPL36 (BioGRID) [PMID 33961781]; RPS3 (BioGRID) [PMID 33961781]; TIMM50 (IntAct/BioGRID) [PMID 28514442]; TRIM10 (IntAct/BioGRID) [PMID 26186194, 28514442, 33961781]; TRIM28 (IntAct/BioGRID) [PMID 28514442, 33961781, 35271311]; YBX2 (BioGRID) [PMID 33961781]; ZBTB47 (BioGRID) [PMID 33961781]; ZDHHC17 (IntAct/BioGRID) [PMID 24705354]; ZNF22 (IntAct/BioGRID) [PMID 26186194, 28514442, 33961781]; ZNF324B (IntAct/BioGRID) [PMID 28514442, 33961781]; ZNF467 (BioGRID) [PMID 33961781].